# Kinome_617

Organism: Homo sapiens
Source: DSigDB
Evidence: kinase inhibitor profiling, Roche panel

Targets (1):
- FLT1 (fms related receptor tyrosine kinase 1): Ki 0.251189 nM
